# Patau syndrome

Organism: Homo sapiens
Source: DISEASES (Jensen lab), knowledge channel; confidence from 1 to 5

Genes annotated directly (1):
- AADAC (arylacetamide deacetylase): confidence 5, MedlinePlus

Identifier: DOID:11665
Synonyms: Bartholin-Patau syndrome; chromosome 13 duplication; chromosome 13 trisomy syndrome; Complete Trisomy 13 Syndrome; D1 trisomy; Patau's Syndrome
Parent terms: is a syndrome; is a Trisomy
